Fatigable weakness of neck muscles
Homo sapiens, DisGeNET, all sources

UMLS: C4022584
Class: Finding

Score 0.1 to 0.3 (13):
ACADM, CHRNA1, CHRNB1, CHRND, CHRNE, COL13A1, LRP4, MUSK, RAPSN, SCN4A, AK9, DOK7, AGRN
